Organism: Mus musculus
Source: MSigDB 2026.2.Mm, GO biological process

Members (39):
- Ada (adenosine deaminase)
- Adora1 (adenosine A1 receptor)
- Arrdc3 (arrestin domain containing 3)
- Cartpt (CART prepropeptide)
- Cck (cholecystokinin)
- Ceacam2 (CEA cell adhesion molecule 2)
- Crh (corticotropin releasing hormone)
- Crhr1 (corticotropin releasing hormone receptor 1)
- Crhr2 (corticotropin releasing hormone receptor 2)
- Dbn1 (drebrin 1)
- Drd1 (dopamine receptor D1)
- Drd2 (dopamine receptor D2)
- Esp22 (exocrine gland secreted peptide 22)
- Esr2 (estrogen receptor 2 (beta))
- Fto (FTO alpha-ketoglutarate dependent dioxygenase)
- Ghrl (ghrelin)
- Ghsr (growth hormone secretagogue receptor)
- Ins1 (insulin I)
- Ins2 (insulin II)
- Insr (insulin receptor)
- Lepr (leptin receptor)
- Mc4r (melanocortin 4 receptor)
- Mecp2 (methyl CpG binding protein 2)
- Napepld (N-acyl phosphatidylethanolamine phospholipase D)
- Nmu (neuromedin U)
- Npsr1 (neuropeptide S receptor 1)
- Npy2r (neuropeptide Y receptor Y2)
- Nr3c1 (nuclear receptor subfamily 3, group C, member 1)
- Pomc (pro-opiomelanocortin-alpha)
- Ptger1 (prostaglandin E receptor 1 (subtype EP1))
- Ptger3 (prostaglandin E receptor 3 (subtype EP3))
- Ptger4 (prostaglandin E receptor 4 (subtype EP4))
- Pyy (peptide YY)
- Retn (resistin)
- Rspo1 (R-spondin 1)
- Trh (thyrotropin releasing hormone)
- Trpc2 (transient receptor potential cation channel, subfamily C, member 2)
- Ttc21b (tetratricopeptide repeat domain 21B)
- Ucn (urocortin)

Gene list: GOBP_NEGATIVE_REGULATION_OF_BEHAVIOR
negative regulation of behavior
Exact source: GO:0048521
